Organism: Mus musculus
Source: singleCellBase
Tissue: Large vessels

Markers, PMID 32166394 (2):
- Alas2 (aminolevulinic acid synthase 2, erythroid)
- Gypa (glycophorin A)

Cell type: Red cells, Large vessels
Subtypes: Red blood cells
Papers: Cellular and Molecular Life Sciences
